abnormality of b cells
Homo sapiens, Harmonizome dataset HPO Gene-Disease Associations

An abnormality of B cells. (Human Phenotype Ontology, HP_0002846)

Link: http://compbio.charite.de/hpoweb/showterm?id=HP:0002846
Set type: phenotype
Association: gene-phenotype associations by mapping disease genes to disease phenotypes
Measurement: association by data aggregation

Genes (111):
- TNFSF12 (TNF superfamily member 12)
- CDSN (corneodesmosin)
- ICOS (inducible T cell costimulator)
- ERCC2 (ERCC excision repair 2, TFIIH core complex helicase subunit)
- IFIH1 (interferon induced with helicase C domain 1)
- MVK (mevalonate kinase)
- GTF2H5 (general transcription factor IIH subunit 5)
- IL2RG (interleukin 2 receptor subunit gamma)
- CD40 (CD40 molecule)
- ADA2 (adenosine deaminase 2)
- SETX (senataxin)
- CD19 (CD19 molecule)
- FAT4 (FAT atypical cadherin 4)
- SPINK5 (serine peptidase inhibitor Kazal type 5)
- PIK3CD (phosphatidylinositol-4,5-bisphosphate 3-kinase catalytic subunit delta)
- RAG1 (recombination activating 1)
- KRT1 (keratin 1)
- ATM (ATM serine/threonine kinase)
- LRRC8A (leucine rich repeat containing 8 VRAC subunit A)
- MS4A1 (membrane spanning 4-domains A1)
- CD79B (CD79b molecule)
- RFXAP (regulatory factor X associated protein)
- SMARCAL1 (SNF2 related chromatin remodeling annealing helicase 1)
- BLNK (B cell linker)
- PMM2 (phosphomannomutase 2)
- MAN2B1 (mannosidase alpha class 2B member 1)
- ELANE (elastase, neutrophil expressed)
- PIK3R1 (phosphoinositide-3-kinase regulatory subunit 1)
- TCF3 (transcription factor 3)
- CIITA (class II major histocompatibility complex transactivator)
- CR2 (complement C3d receptor 2)
- ERCC3 (ERCC excision repair 3, TFIIH core complex helicase subunit)
- TNFRSF11A (TNF receptor superfamily member 11a)
- SFTPA2 (surfactant protein A2)
- SP110 (SP110 nuclear body protein)
- NFKB2 (nuclear factor kappa B subunit 2)
- SH2D1A (SH2 domain containing 1A)
- TGFB1 (transforming growth factor beta 1)
- CARD11 (caspase recruitment domain family member 11)
- PNP (purine nucleoside phosphorylase)
- GBA1 (glucosylceramidase beta 1)
- MYD88 (MYD88 innate immune signal transduction adaptor)
- NHEJ1 (non-homologous end joining factor 1)
- CD40LG (CD40 ligand)
- SCARB2 (scavenger receptor class B member 2)
- GFI1 (growth factor independent 1 transcriptional repressor)
- TCN2 (transcobalamin 2)
- TYK2 (tyrosine kinase 2)
- IL21 (interleukin 21)
- RMRP (RNA component of mitochondrial RNA processing endoribonuclease)
- MOGS (mannosyl-oligosaccharide glucosidase)
- ERMAP (erythroblast membrane associated protein (Scianna blood group))
- EPG5 (ectopic P-granules 5 autophagy tethering factor)
- DCLRE1C (DNA cross-link repair 1C)
- BLM (BLM RecQ like helicase)
- IGLL1 (immunoglobulin lambda like polypeptide 1)
- STX1A (syntaxin 1A)
- B2M (beta-2-microglobulin)
- SLC46A1 (solute carrier family 46 member 1)
- COL1A1 (collagen type I alpha 1 chain)
- CASP10 (caspase 10)
- FAS (Fas cell surface death receptor)
- ADA (adenosine deaminase)
- CAVIN1 (caveolae associated protein 1)
- BTK (Bruton tyrosine kinase)
- DNMT3B (DNA methyltransferase 3 beta)
- WAS (WASP actin nucleation promoting factor)
- PSG1 (pregnancy specific beta-1-glycoprotein 1)
- CXCR4 (C-X-C motif chemokine receptor 4)
- ZBTB24 (zinc finger and BTB domain containing 24)
- ITK (IL2 inducible T cell kinase)
- JAK3 (Janus kinase 3)
- TNFRSF13C (TNF receptor superfamily member 13C)
- RFXANK (regulatory factor X associated ankyrin containing protein)
- PRKCD (protein kinase C delta)
- IL2RA (interleukin 2 receptor subunit alpha)
- CD27 (CD27 molecule)
- RAG2 (recombination activating 2)
- IKBKB (inhibitor of nuclear factor kappa B kinase subunit beta)
- PLCG2 (phospholipase C gamma 2)
- XIAP (X-linked inhibitor of apoptosis)
- ZAP70 (zeta chain of T cell receptor associated protein kinase 70)
- CD81 (CD81 molecule)
- IKBKG (inhibitor of nuclear factor kappa B kinase regulatory subunit gamma)
- LRBA (LPS responsive beige-like anchor protein)
- COG6 (component of oligomeric golgi complex 6)
- RNF168 (ring finger protein 168)
- RFX5 (regulatory factor X5)
- DCTN4 (dynactin subunit 4)
- STAT3 (signal transducer and activator of transcription 3)
- CCBE1 (collagen and calcium binding EGF domains 1)
- CFTR (CF transmembrane conductance regulator)
- CNBP (CCHC-type zinc finger nucleic acid binding protein)
- IGHM (immunoglobulin heavy constant mu)
- NBN (nibrin)
- PSMB8 (proteasome 20S subunit beta 8)
- KRT9 (keratin 9)
- KLHDC8B (kelch domain containing 8B)
- AICDA (activation induced cytidine deaminase)
- VPS45 (vacuolar protein sorting 45 homolog)
- RBM8A (RNA binding motif protein 8A)
- STING1 (stimulator of interferon response cGAMP interactor 1)
- DOCK8 (dedicator of cytokinesis 8)
- CASP8 (caspase 8)
- LAMTOR2 (late endosomal/lysosomal adaptor, MAPK and MTOR activator 2)
- TNFRSF13B (TNF receptor superfamily member 13B)
- PSTPIP1 (proline-serine-threonine phosphatase interacting protein 1)
- AK2 (adenylate kinase 2)
- CD79A (CD79a molecule)
- FASLG (Fas ligand)
- UNG (uracil DNA glycosylase)
